Set: maturation of LSU-rRNA
Species: Homo sapiens
Database: Harmonizome dataset GO Biological Process Annotations 2025
Description: Any process involved in the maturation of a precursor Large SubUnit (LSU) ribosomal RNA (rRNA) molecule into a mature LSU-rRNA molecule. (Gene Ontology, GO_0000470)
Link: http://amigo.geneontology.org/amigo/term/GO:0000470
Set type: biological process
Association: gene-biological process associations from curated gene annotations
Measurement: association by literature curation

Genes (24):
- BOP1 (BOP1 ribosomal biogenesis factor)
- DDX18 (DEAD-box helicase 18)
- EIF6 (eukaryotic translation initiation factor 6)
- FTSJ3 (FtsJ RNA 2'-O-methyltransferase 3)
- LAS1L (LAS1 like ribosome biogenesis factor)
- MAK16 (MAK16 homolog)
- NOP2 (NOP2 nucleolar protein)
- NSA2 (NSA2 ribosome biogenesis factor)
- PAK1IP1 (PAK1 interacting protein 1)
- PES1 (pescadillo ribosomal biogenesis factor 1)
- PPAN-P2RY11 (PPAN-P2RY11 readthrough)
- RBM34 (RNA binding motif protein 34)
- RPF1 (ribosome production factor 1 homolog)
- RPF2 (ribosome production factor 2 homolog)
- RPL35 (ribosomal protein L35)
- RPL7 (ribosomal protein L7)
- RPL7A (ribosomal protein L7a)
- RPL7L1 (ribosomal protein L7 like 1)
- RRP15 (ribosomal RNA processing 15 homolog)
- TRMT112 (tRNA methyltransferase activator subunit 11-2)
- URB1 (URB1 ribosome biogenesis factor)
- WDR12 (WD repeat domain 12)
- ZNHIT3 (zinc finger HIT-type containing 3)
- ZNHIT6 (zinc finger HIT-type containing 6)
